# telomere maintenance in response to DNA damage

Organism: Xenopus laevis
Source: Gene Ontology annotations
Aspect: biological process
Evidence codes: ISS sequence or structural similarity

Any process that occur in response to the presence of critically short or damaged telomeres.

Genes annotated directly (1):
- nbn.L (nibrin L homeolog): acts upstream of or within, ISS

Further genes annotated to more specific terms (3):
dclre1b.L, terf2.L, terf2.S

Identifier: GO:0043247
Synonyms: DNA damage response, telomere maintenance
Parent terms: is a telomere maintenance; is a DNA damage response
Child terms with annotated genes: protection from non-homologous end joining at telomere (4)
